APOL6 (Homo sapiens): relations recorded in curated interaction databases

APOL6 interacts with ADAMTSL4 (IntAct/BioGRID) [PMID 25416956, 32296183]; CCN3 (IntAct/BioGRID) [PMID 32296183]; FNTB (IntAct/BioGRID) [PMID 32296183]; GMCL1 (IntAct/BioGRID) [PMID 25416956, 32296183]; IGF2R (IntAct/BioGRID) [PMID 30021884]; KPNA3 (IntAct/BioGRID) [PMID 25416956]; KRTAP10-8 (IntAct/BioGRID) [PMID 25416956, 32296183]; LAMTOR3 (IntAct/BioGRID) [PMID 32296183]; MTNR1B (IntAct/BioGRID) [PMID 26514267]; NR3C1 (BioGRID) [PMID 31182584]; NXF1 (BioGRID) [PMID 22658674]; PRC1 (BioGRID) [PMID 31586073]; RGS13 (IntAct/BioGRID) [PMID 32296183]; TEPSIN (IntAct/BioGRID) [PMID 32296183].